Organism: Drosophila melanogaster
Source: FlyEnrichr library GO Biological Process GeneRIF
Set type: genes linked to the term through PubMed papers that mention both

Genes (18):
- fz (frizzled)
- hh (hedgehog)
- CycT (Cyclin T)
- Abl (Abl tyrosine kinase)
- ci (cubitus interruptus)
- Doa (Darkener of apricot)
- dsh (dishevelled)
- CycG (Cyclin G)
- l(2)gl (lethal (2) giant larvae)
- gogo (golden goal)
- Egfr (Epidermal growth factor receptor)
- Buffy (buffy)
- smo (smoothened)
- E(spl)m8-HLH (Enhancer of split m8, helix-loop-helix)
- 192347
- aPKC (atypical protein kinase C)
- mTor (mechanistic Target of rapamycin)
- N (Notch)

Gene set: positive regulation of phosphorylation (GO:0042327)
